DBI (Homo sapiens): relations recorded in curated interaction databases

DBI interacts with AGRN (BioGRID) [PMID 29872149]; BAP1 (BioGRID) [PMID 35446349]; BICD1 (BioGRID) [PMID 28718761]; CRIP1 (BioGRID) [PMID 26344197]; CYSLTR2 (IntAct/BioGRID) [PMID 28298427]; DDIT4L (IntAct/BioGRID) [PMID 32296183]; DUSP23 (IntAct/BioGRID) [PMID 21900206]; FUCA1 (IntAct) [PMID 31585087]; GALM (BioGRID) [PMID 35831314]; GSK3B (IntAct/BioGRID) [PMID 21900206]; HNF4A (BIND) [PMID 14988562]; HNRNPH1 (BioGRID) [PMID 26760575]; HSPA8 (BioGRID) [PMID 32687490]; HSPE1 (BioGRID) [PMID 26344197]; LAMTOR5 (BioGRID) [PMID 23241634]; LGALS3 (BioGRID) [PMID 26344197]; MAP1LC3B (IntAct/BioGRID) [PMID 21900206]; MAX (BIND) [PMID 12808131]; MCL1 (BioGRID) [PMID 31536960]; MYC (BIND) [PMID 12808131]; NIPSNAP1 (IntAct/BioGRID) [PMID 21900206]; NSFL1C (IntAct/BioGRID) [PMID 21900206]; PCDH1 (IntAct/BioGRID) [PMID 26496610]; PEBP1 (BioGRID) [PMID 31536960]; PFDN2 (IntAct/BioGRID) [PMID 32296183].
DBI interacts with PPCDC (IntAct/HPRD) [PMID 16169070]; RAB26 (BioGRID) [PMID 31536960]; RAD23A (IntAct/BioGRID) [PMID 21900206]; RAD23B (IntAct/BioGRID) [PMID 21900206]; SLC25A32 (BioGRID) [PMID 26344197]; SOD1 (BioGRID) [PMID 26344197]; TAF1 (BIND) [PMID 12808131]; TMEM132A (IntAct/BioGRID) [PMID 26496610]; TRAF3 (BioGRID) [PMID 34745083]; TRIM67 (BioGRID) [PMID 36215168]; UBE2N (BioGRID) [PMID 31536960]; UBXN2A (IntAct/BioGRID) [PMID 21900206]; YKT6 (BioGRID) [PMID 26344197].